Organism: Rattus norvegicus
Source: miEAA, GO Annotations indirect mature

microRNAs (1):
- rno-miR-1-3p

microRNA set: glutathione biosynthetic process (GO:0006750)
